Organism: Homo sapiens
Source: Harmonizome dataset GO Molecular Function Annotations 2025
Set type: molecular function
Association: gene-molecular function associations from curated gene annotations
Measurement: association by literature curation

Genes (11):
CD81, CHUK, HFE, HJV, IKBKB, IKBKG, RGMA, SNX1, SNX2, SNX4, TF

Gene set: transferrin receptor binding
Interacting selectively and non-covalently with the transferrin receptor. (Gene Ontology, GO_1990459)
Link: http://amigo.geneontology.org/amigo/term/GO:1990459
